Phenotype: increased chromatin binding at cohesin associated regions
Species: Schizosaccharomyces pombe
Database: PomBase single-locus phenotype annotations
Description: A molecular function phenotype in which occurrence of chromatin binding by a gene product (usually a protein) at one or more cohesin-associated regions (CARs) in a mutant is increased. The affected gene product may be encoded by the mutated gene, or by a different gene, and may normally bind DNA, protein, or both in chromatin.
Identifier: FYPO:0007499
Synonyms: increased chromatin binding at CARs; increased chromatin binding at cohesin associated regions during vegetative growth
Parent terms: is a increased chromatin binding

Genes whose perturbation gives this phenotype (2):
- pef1 (cyclin-dependent protein kinase Pho85/PhoA-like Pef1): pef1delta (deletion, Chromatin immunoprecipitation experiment) PMID:31895039
- rad21 (mitotic cohesin complex non-SMC subunit Rad21): rad21-T262A (amino_acid_mutation, Not assayed or wild type, Chromatin immunoprecipitation experiment) PMID:31895039
